Gene group: Zinc fingers FOG C2HC-type
Species: Homo sapiens
Database: HGNC gene groups
Description: Transcriptional cofactors of the Friend of GATA (FOG) family are diverse in sequence but their individual Znf regions share considerable homology. They contain either eight or nine Znfs that are related to the classical CCHH Znfs (which have a conserved C-X(2,5)-C-X(12)-H-X(2,5)-H sequence). Several of the fingers in each FOG protein, however, have an altered consensus sequence in which the final zinc binding histidine is replaced with a cysteine. It is only these variant CCHC ZbFs that mediate interactions with GATA N-terminal zinc fingers (NFs).  The FOG-type CCHC zinc finger comprises a short β hairpin followed by an α helix. It resembles classical CCHH fingers in structure. References: PMID:11080638.
Identifier: HGNC group 3406
Parent terms: subgroup of Zinc fingers C2HC-type

Members (2):
- ZFPM1 (zinc finger protein, FOG family member 1)
- ZFPM2 (zinc finger protein, FOG family member 2)
